GO term: S100A8 complex
Species: Mus musculus
Database: Gene Ontology annotations
Description: A protein complex composed of a S100A8 dimer and capable of binding to toll-like receptor 4 (TLR4).
Identifier: GO:1990661
Synonyms: S100A8 homodimer
Parent terms: is a protein-containing complex
Aspect: cellular component
Evidence codes: IEA electronic annotation; ISO sequence orthology

Genes annotated directly (1):
- S100a8 (S100 calcium binding protein A8 (calgranulin A)): part of, IEA; ISO
